# increased freezing behavior

Organism: Rattus norvegicus
Source: Rat Genome Database, Mammalian Phenotype annotations

an elevated display, frequency, or duration of freezing behavior

Genes whose perturbation gives this phenotype (1):
- Nr3c1 (nuclear receptor subfamily 3, group C, member 1): PMID:31329100

Identifier: MP:0020421
Synonyms: increased freezing behaviour
Parent terms: is a abnormal freezing behavior
